SCARB1
Homo sapiens, Enrichr library BioPlex 2017

Set type: proteins that physically interact with the named protein or belong to its complex
Resource: http://bioplex.hms.harvard.edu/

Genes (14):
CLDN7, CDC50B, HLA-C, PTPRK, DEFA1, PON2, TMPRSS11B, SCGB1D4, BTNL3, HLA-DRA, BTNL8, PDZK1, NCEH1, SFTPC
